# acetyl-CoA binding

Organism: Canis lupus familiaris
Source: Gene Ontology annotations
Aspect: molecular function
Evidence codes: ISS sequence or structural similarity

Binding to acetyl-CoA, an acyl-CoA having acetyl as its S-acetyl component.

Genes annotated directly (1):
- NME1 (non-metastatic cells 1, protein (NM23A) expressed in): enables, ISS

Identifier: GO:1905502
Synonyms: acetyl-coenzyme A binding
Parent terms: is a acyl-CoA binding
